RNF128
Homo sapiens, miEAA, miRTarBase mature

microRNAs (16):
- hsa-miR-629-3p
- hsa-miR-4713-5p
- hsa-miR-1305
- hsa-miR-1248
- hsa-miR-6756-3p
- hsa-miR-619-3p
- hsa-miR-5571-5p
- hsa-miR-7-5p
- hsa-miR-132-3p
- hsa-miR-5088-3p
- hsa-miR-6867-3p
- hsa-miR-335-3p
- hsa-miR-92a-3p
- hsa-miR-3127-3p
- hsa-miR-6128
- hsa-miR-607
